Organism: Homo sapiens
Source: Harmonizome dataset GO Biological Process Annotations
Set type: biological process
Association: gene-biological process associations from curated gene annotations
Measurement: association by literature curation

Genes (26):
- GMFG (glia maturation factor gamma)
- ABL1 (ABL proto-oncogene 1, non-receptor tyrosine kinase)
- SEMA3E (semaphorin 3E)
- ABL2 (ABL proto-oncogene 2, non-receptor tyrosine kinase)
- BAIAP2L1 (BAR/IMD domain containing adaptor protein 2 like 1)
- RHOD (ras homolog family member D)
- HRAS (HRas proto-oncogene, GTPase)
- HAX1 (HCLS1 associated protein X-1)
- CTSV (cathepsin V)
- HCK (HCK proto-oncogene, Src family tyrosine kinase)
- TGFB1 (transforming growth factor beta 1)
- DAPK3 (death associated protein kinase 3)
- CD2AP (CD2 associated protein)
- RAPGEF3 (Rap guanine nucleotide exchange factor 3)
- CSF3 (colony stimulating factor 3)
- BCAS3 (BCAS3 microtubule associated cell migration factor)
- PHPT1 (phosphohistidine phosphatase 1)
- TEK (TEK receptor tyrosine kinase)
- NTF3 (neurotrophin 3)
- CDK5 (cyclin dependent kinase 5)
- CSF1R (colony stimulating factor 1 receptor)
- PDGFRA (platelet derived growth factor receptor alpha)
- FES (FES proto-oncogene, tyrosine kinase)
- F11R (F11 receptor)
- NTRK3 (neurotrophic receptor tyrosine kinase 3)
- PTK2B (protein tyrosine kinase 2 beta)

Gene list: regulation of actin cytoskeleton reorganization
Any process that modulates the frequency, rate or extent of actin cytoskeleton reorganization. (Gene Ontology, GO_2000249)
Link: http://amigo.geneontology.org/amigo/term/GO:2000249
